# regulation of microtubule nucleation

Organism: Homo sapiens
Source: Harmonizome dataset GO Biological Process Annotations 2023
Set type: biological process
Association: gene-biological process associations from curated gene annotations
Measurement: association by literature curation

Any process that modulates the rate, frequency or extent of microtubule nucleation. Microtubule nucleation is the 'de novo' formation of a microtubule, in which tubulin heterodimers form metastable oligomeric aggregates, some of which go on to support formation of a complete microtubule. Microtubule nucleation usually occurs from a specific site within a cell. (Gene Ontology, GO_0010968)

Genes (11):
ARHGEF7, CKAP5, DCTN1, EML2, GIT1, HSPA1A, HSPA1B, MECP2, PAK1, PDE4DIP, RANGRF

Link: http://amigo.geneontology.org/amigo/term/GO_0010968
